Organism: Arabidopsis thaliana
Source: Plant Cistrome DAP-seq (O'Malley et al. 2016)
Assay: DAP-seq on PCR-amplified, unmethylated leaf genomic DNA
Peaks: 1722
Target rule: peak summit from 1,000 bp upstream to 200 bp downstream of the gene start

Genes with a peak near their start (482):
ABCA3, ABCA7, ABCA8, ABCC10, ABCC15, ABCC3, ACHT3, ACOS5, ACS11, ACS2, AGL103, AGL56, ALAAT2, ANAC087, ANNAT4, AOX1A, APX3, ARI10, ARI15, ARI9, AT1G01390, AT1G03660, AT1G05700, AT1G05990, AT1G06923,
AT1G08040, AT1G12850, AT1G12855, AT1G14270, AT1G17310, AT1G18960, AT1G20240, AT1G20520, AT1G21990, AT1G23520, AT1G23530, AT1G24420, AT1G26200, AT1G26350, AT1G26410, AT1G26430, AT1G26970, AT1G27050, AT1G27260, AT1G27270, AT1G28000, AT1G28700, AT1G30910, AT1G31550, AT1G32250,
AT1G33925, AT1G35330, AT1G42980, AT1G45545, AT1G46912, AT1G47885, AT1G48400, AT1G48970, AT1G49110, AT1G49870, AT1G50070, AT1G51120, AT1G52220, AT1G55040, AT1G57565, AT1G57630, AT1G57690, AT1G58170, AT1G58602, AT1G60750, AT1G61610, AT1G61880, AT1G62150, AT1G62160, AT1G62935,
AT1G63340, AT1G63530, AT1G64910, AT1G65130, AT1G65140, AT1G65150, AT1G65160, AT1G65170, AT1G66130, AT1G66920, AT1G66930, AT1G66940, AT1G67000, AT1G67020, AT1G67856, AT1G69630, AT1G69860, AT1G73340, AT1G76550, AT1G77570, AT1G77750, AT1G80150, AT1G80230, AT1G80320, AT2G01010,
AT2G01020, AT2G01021, AT2G01023, AT2G02410, AT2G03130, AT2G03565, AT2G04050, AT2G05420, AT2G05580, AT2G05600, AT2G06908, AT2G07687, AT2G08986, AT2G11778, AT2G12475, AT2G14500, AT2G15325, AT2G18193, AT2G18330, AT2G19890, AT2G20360, AT2G20720, AT2G20805, AT2G20970, AT2G21220,
AT2G21980, AT2G23400, AT2G24370, AT2G24380, AT2G24390, AT2G24513, AT2G26450, AT2G27505, AT2G29040, AT2G29360, AT2G29930, AT2G30942, AT2G31345, AT2G31410, AT2G31862, AT2G34380, AT2G34890, AT2G36430, AT2G37660, AT2G37800, AT2G38790, AT2G38823, AT2G40450, AT2G41445, AT2G42470,
AT2G42910, AT2G43960, AT2G44360, AT2G47560, AT3G02100, AT3G04150, AT3G06780, AT3G07115, AT3G09510, AT3G11415, AT3G11770, AT3G13230, AT3G13882, AT3G15040, AT3G15290, AT3G15860, AT3G18120, AT3G18640, AT3G19790, AT3G20200, AT3G20220, AT3G20850, AT3G21120, AT3G21781, AT3G21790,
AT3G24850, AT3G25570, AT3G25572, AT3G25573, AT3G27030, AT3G28510, AT3G30705, AT3G30840, AT3G41979, AT3G43850, AT3G44510, AT3G44780, AT3G46050, AT3G46800, AT3G46890, AT3G46901, AT3G47660, AT3G48390, AT3G50674, AT3G51320, AT3G51325, AT3G53040, AT3G53550, AT3G56760, AT3G57850,
AT3G58020, AT3G58150, AT3G58210, AT4G01023, AT4G02870, AT4G03290, AT4G03620, AT4G03630, AT4G04690, AT4G05380, AT4G05494, AT4G05540, AT4G08730, AT4G08740, AT4G08895, AT4G09100, AT4G09970, AT4G10507, AT4G10820, AT4G11700, AT4G12065, AT4G12731, AT4G12735, AT4G13100, AT4G14251,
AT4G14260, AT4G14270, AT4G15040, AT4G16200, AT4G16355, AT4G16930, AT4G17270, AT4G18100, AT4G18920, AT4G19580, AT4G19820, AT4G21260, AT4G23510, AT4G24170, AT4G25740, AT4G25800, AT4G27585, AT4G28005, AT4G28010, AT4G28330, AT4G28460, AT4G29030, AT4G30310, AT4G30872, AT4G31170,
AT4G31398, AT4G31615, AT4G32080, AT4G32785, AT4G32790, AT4G34930, AT4G37030, AT4G37409, AT4G39670, AT5G03000, AT5G07090, AT5G09570, AT5G09770, AT5G10340, AT5G10660, AT5G11410, AT5G11412, AT5G11990, AT5G12100, AT5G13210, AT5G14990, AT5G16090, AT5G17970, AT5G22040, AT5G24080,
AT5G24870, AT5G24879, AT5G24880, AT5G24940, AT5G25430, AT5G26114, AT5G28320, AT5G28931, AT5G29210, AT5G32597, AT5G33370, AT5G35660, AT5G37220, AT5G37320, AT5G38270, AT5G38490, AT5G38610, AT5G39230, AT5G40690, AT5G41765, AT5G41774, AT5G41780, AT5G43390, AT5G43450, AT5G43460,
AT5G45573, AT5G46490, AT5G46530, AT5G47030, AT5G48510, AT5G48710, AT5G49350, AT5G49600, AT5G51360, AT5G51440, AT5G51530, AT5G51540, AT5G52270, AT5G52480, AT5G52490, AT5G52780, AT5G52940, AT5G53592, AT5G53680, AT5G54010, AT5G54130, AT5G54370, AT5G54450, AT5G54930, AT5G55055,
AT5G55060, AT5G55150, AT5G56350, AT5G64190, AT5G64500, AT5G65660, AT5G67540, ATOEP16-4, BCS1, BGAL15, BGLU46, BIM3, BLH11, CA2, CAC2, CAX1, CCL, CDG1, CDKC;1, CEN2, CKS, CP12-3, CPK20, CPK22, CRD1,
CRF6, CRF8, CRK13, CRK36, CRK8, CRR28, CYP86C3, DAU1, DBR1, DEG3, DGK2, DOR, EDA36, EMB1270, emb2731, ENO1, ERL1, EYE, FAP3, FBA8, FIP2, FRO8, G18F, G3Pp2, GAD5,
GEX1, GNA1, GSTF4, GSTU7, HA8, HDA2, HDG7, HEMA3, HEMB1, HIR2, IAA29, ILL5, KEA1, LAC17, LIN2, LpxD1, LTL1, MAP2B, MAP65-2, MGD1, MIOX2, MIR172d, MIR847, ML3, MOL1,
MTM1, MYB119, NAC006, NAC010, NAC023, NAC057, NDA1, NDB3, NDB4, NHL25, NPC4, NRPD1A, OFP17, OFP4, p24beta2, PAP28, PD1, PDK1, PERK5, PHB7, PHE1, PKS1, PKS2, PPa5, PPR336,
PRA7, PRK5, PSAH2, PTAC16, PUB15, PUM23, PUR7, PYL7, RABB1a, RALFL19, RALFL20, RLP24, RLP36, RLP7, ROPGEF8, ROPGEF9, RPB5E, RPL24A, RR17, RR20, RRP41, SAL2, SCRL23, SDG35, SDN2,
SDR4, SIP1, SIS3, SK13, SK21, SKIP5, sks8, SmD3, SOT12, SPT, SPT1, SRF4, SUC8, SYP112, TBL13, TET14, TIL, TPI, TUA5, U6-29, UBP11, UGT73C6, UGT73D1, WAK5, WHY1,
WRKY20, WRKY25, WVD2, XIJ, XLG2, XTH19, XYLT

Regulon: NAC016 binding targets
Family: NAC
Product: NAC domain containing protein 16
GEO sample: GSM1925540
